primary ciliary dyskinesia 27
Homo sapiens, Alliance of Genome Resources disease annotations

A primary ciliary dyskinesia that is characterized by autosomal recessive inheritance with neonatal respiratory distress, recurrent upper and lower airway disease, and bronchiectasis and has material basis in homozygous mutation in the CCDC65 gene on chromosome 12q13.

Identifier: DOID:0110611
Synonyms: CILD27; primary ciliary dyskinesia 27 without situs inversus
Parent terms: is a primary ciliary dyskinesia
Evidence codes: IAGP association of genotype and phenotype

Associated genes (1):
- DRC2 (dynein regulatory complex subunit 2): implicated, IAGP
